# interleukin-35-mediated signaling pathway

Organism: Homo sapiens
Source: Gene Ontology annotations
Aspect: biological process
Evidence codes: NAS non-traceable author statement; TAS traceable author statement

The series of molecular signals initiated by interleukin-35 binding to its receptor on the surface of a target cell, and ending with the regulation of a downstream cellular process, e.g. transcription.

Genes annotated directly (3):
- EBI3 (Epstein-Barr virus induced 3): involved in, NAS PMID:30681737
- IL12A (interleukin 12A): involved in, NAS PMID:30681737
- JAK2 (Janus kinase 2): involved in, TAS

Complexes and other annotated entities (1):
- Interleukin-35 complex: involved in, NAS PMID:30681737

Identifier: GO:0070757
Synonyms: IL-35-mediated signaling pathway; interleukin-35-mediated signalling pathway
Parent terms: is a cytokine-mediated signaling pathway
